Organism: Danio rerio
Source: ZFIN single-gene phenotypes, by affected structure or process
Aspect: zebrafish anatomy

Genes whose perturbation gives this phenotype (3):
- csf3r (colony stimulating factor 3 receptor): (increased amount) csf3r<mdu27/+>; i114Tg ZDB-PUB-230128-1; (increased amount) csf3r<mdu27/mdu27>; i114Tg ZDB-PUB-230128-1
- irf2bp2b (interferon regulatory factor 2 binding protein 2b): (decreased distribution) irf2bp2b<zf3145/zf3145> ZDB-PUB-190528-1
- saa (serum amyloid A): (increased amount) saa<rdu60/rdu60> ZDB-PUB-190308-22

Phenotype: immature neutrophil
Any of the immature forms of a neutrophil in which neutrophilic specific granules are present but other phenotypic features of the mature form may be lacking. A neutrophil is a granular leukocyte that in its mature form has a nucleus with three to five lobes connected by slender threads of chromatin, and cytoplasm containing fine inconspicuous granules and stainable by neutral dyes.
Identifier: ZFA:0009328
Synonyms: immature neutrocyte; immature neutrophil leucocyte; immature neutrophil leukocyte; immature neutrophilic leucocyte
Parent terms: is a neutrophil
